Gene list: protein localization to endosome
Species: Homo sapiens
Database: Harmonizome dataset GO Biological Process Annotations 2015
Description: A process in which a protein is transported to, or maintained in, a location within an endosome. (Gene Ontology, GO_0036010)
Link: http://amigo.geneontology.org/amigo/term/GO:0036010
Set type: biological process

Genes (8):
- ARF6 (ARF GTPase 6)
- NRP1 (neuropilin 1)
- CDC50A (cell division cycle 50 P4-ATPase accessory subunit A)
- RAB35 (RAB35, member RAS oncogene family)
- PACSIN2 (protein kinase C and casein kinase substrate in neurons 2)
- TOLLIP (toll interacting protein)
- ACAP2 (ArfGAP with coiled-coil, ankyrin repeat and PH domains 2)
- MICALL1 (MICAL like 1)
